Gene list: angiodysplasia
Species: Homo sapiens
Database: Harmonizome dataset DISEASES Text-mining Gene-Disease Association Evidence Scores
Description: A vascular disease that is characterized as a small vascular malformation of the gut. (Human Disease Ontology, DOID_2494)
Set type: disease
Association: gene-disease associations from automated text-mining of biomedical literature
Measurement: association by text-mining

Genes (35):
- VWF (von Willebrand factor)
- ACVRL1 (activin A receptor like type 1)
- SST (somatostatin)
- F8 (coagulation factor VIII)
- FLVCR2 (FLVCR choline and putative heme transporter 2)
- ENG (endoglin)
- SSB (small RNA binding exonuclease protection factor La)
- F7 (coagulation factor VII)
- MAF (MAF bZIP transcription factor)
- TLE1 (TLE family member 1, transcriptional corepressor)
- PYY (peptide YY)
- FYB1 (FYN binding protein 1)
- ATP12A (ATPase H+/K+ transporting non-gastric alpha2 subunit)
- ATP4A (ATPase H+/K+ transporting subunit alpha)
- ATP6V0A2 (ATPase H+ transporting V0 subunit a2)
- PRDM16 (PR/SET domain 16)
- CD34 (CD34 molecule)
- GPBAR1 (G protein-coupled bile acid receptor 1)
- HSPB8 (heat shock protein family B (small) member 8)
- SMAD4 (SMAD family member 4)
- PPY (pancreatic polypeptide)
- F3 (coagulation factor III, tissue factor)
- KDR (kinase insert domain receptor)
- SDHC (succinate dehydrogenase complex subunit C)
- MMUT (methylmalonyl-CoA mutase)
- TGFB3 (transforming growth factor beta 3)
- TGFBR1 (transforming growth factor beta receptor 1)
- IRF6 (interferon regulatory factor 6)
- FGF2 (fibroblast growth factor 2)
- ANGPT2 (angiopoietin 2)
- BSG (basigin (Ok blood group))
- TFPI (tissue factor pathway inhibitor)
- GAST (gastrin)
- CD59 (CD59 molecule (CD59 blood group))
- APOLD1 (apolipoprotein L domain containing 1)
